Set: PMC9013323-13577 2022 685 MOESM9 ESM.docx-12-AEBP1 AEBP1
Species: Homo sapiens
Database: Enrichr library Rummagene transcription factors
Study: PMC9013323
Set type: gene sets mined from supplementary tables of open-access papers
Resource: https://rummagene.com/

Genes (44):
CCR8, SLC12A8, HMG20B, GPR18, MCMDC2, NT5DC2, MICALL1, TRAIP, KMO, ENO2, CHST11, CD177, CARMIL3, CD300A, SIRPD, CSK, STMN1, SCNN1B, FGD1, GDI1, ORAI1, KLHL17, PLXNA3, ERAL1, ATAD3C,
DIAPH3, WDFY3, PCDHGA1, LAMP3, CDH11, TROAP, CCR5, TTC9, ATAD3A, AKT1S1, CHAF1B, GPR137C, EME1, RNF19B, H2BC13, RBM47, MEIKIN, ATAD3B, SCML4
